Organism: Homo sapiens
Source: MSigDB C2, Enrichment Map gene sets

Genes (21):
CHUK, FADD, IKBKB, IKBKG, IL1A, IL1R1, MAP3K1, MAP3K14, MAP3K7, MYD88, NFKB1, NFKBIA, RELA, RIPK1, TAB1, TNF, TNFAIP3, TNFRSF1A, TNFRSF1B, TRADD, TRAF6

Pathway: BIOCARTA_NFKB_PATHWAY
